Organism: Homo sapiens
Source: DisGeNET, all sources
Class: Finding

Score 0.1 to 0.3 (10):
- COX7B (cytochrome c oxidase subunit 7B)
- HCCS (holocytochrome c synthase)
- SPAST (spastin)
- ST3GAL5 (ST3 beta-galactoside alpha-2,3-sialyltransferase 5)
- NDUFB11 (NADH:ubiquinone oxidoreductase subunit B11)
- JPH3 (junctophilin 3)
- SLC19A3 (solute carrier family 19 member 3)
- SELENOI (selenoprotein I)
- SLC25A42 (solute carrier family 25 member 42)
- CCDC88C (coiled-coil and HOOK domain protein 88C)

Disease: Functional motor deficit
UMLS: C4025360
